GO term: protein folding
Species: Candida albicans SC5314
Database: Gene Ontology annotations
Description: The process of assisting in the covalent and noncovalent assembly of single chain polypeptides or multisubunit complexes into the correct tertiary structure.
Identifier: GO:0006457
Parent terms: is a cellular process; part of protein maturation
Child terms with annotated genes: 'de novo' protein folding (5); protein folding in endoplasmic reticulum (3); protein refolding (13)
Aspect: biological process
Evidence codes: IBA biological aspect of ancestor; IDA direct assay; IEA electronic annotation; IGI genetic interaction; NAS non-traceable author statement

Genes annotated directly (5):
- HSP90 (Hsp90 family chaperone): acts upstream of or within, IGI with SGD:S000006161, SGD:S000004798 PMID:10627043 | involved in, IBA
- JEM1 (Jem1p): acts upstream of or within, IGI with SGD:S000003609, SGD:S000004827 PMID:18754794
- KAR2 (Hsp70 family ATPase): acts upstream of or within, NAS PMID:15387822
- MSI3 (adenyl-nucleotide exchange factor): acts upstream of or within, IDA PMID:34403698; IDA PMID:37173314 | involved in, IBA
- SBA1 (Hsp90 cochaperone): acts upstream of or within, NAS PMID:15387822 | involved in, IBA

Genes annotated directly: acts upstream of or within, IEA (11):
CAALFM_C110820CA, CAALFM_C305120CA, CAALFM_C500350CA, CAALFM_C502010CA, CAALFM_C601460CA, CAALFM_CR08420WA, GIM5, MDJ1, MGE1, SSC1, YDJ1

Genes annotated directly: acts upstream of or within, IEA | involved in, IBA (6):
CAALFM_C405860WA, CYP1, HSP60, CDC37, CAALFM_C111110CA, CAALFM_C305550CA

Genes annotated directly: involved in, IBA (33):
CCT7, PDI1, ZPR1, CCT6, CAALFM_C203420CA, CAALFM_C102380CA, CCT5, FMP28, YKE2, CAALFM_C209620WA, CCT2, CAALFM_C404090CA, CAALFM_C114090WA, CAALFM_C704170WA, SIS1, CNS1, CAALFM_C300950CA, CAALFM_C301070CA, AHA1, CCT8, TCP1, CYP5, CCT3, CPR6, CAALFM_CR04650WA,
RBP1, HLJ1, CAALFM_C402780WA, CPR3, CAALFM_C301140WA, CAALFM_C210120WA, CHS7, HCH1

Further genes annotated to more specific terms (14):
CAALFM_C402240CA CAALFM_C700210CA CAALFM_CR09240CA ERO1 HSP104 HSP70 HSP78 LHS1 ROT1 SSA2 SSB1 SSQ1 SSZ1 ZUO1
